Organism: Danio rerio
Source: Alliance of Genome Resources disease annotations
Evidence codes: TAS traceable author statement

Associated genes (1):
- tmem67 (transmembrane protein 67): implicated, TAS PMID:22121117

Further genes annotated to more specific terms (3):
- zbtb16a (zinc finger and BTB domain containing 16a)
- vangl1 (VANGL planar cell polarity protein 1)
- notch3 (notch receptor 3)

Disease: meningocele
A spina bifida that is characterized by herniation of the meninges between the vertebrae.
Identifier: DOID:1088
Synonyms: Acquired Meningocele; acquired meningoceles; herniation of meninges; Meningeal Herniation; meningeal herniations; Meninges Herniation
Parent terms: is a spina bifida; is a enterocele
Child terms with annotated genes: caudal regression syndrome (2); lateral meningocele syndrome (1)
